GO term: alkenylglycerophosphocholine hydrolase activity
Species: Xenopus laevis
Database: Gene Ontology annotations
Description: Catalysis of the reaction: H2O + 1-(1-alkenyl)-sn-glycero-3-phosphocholine = L-1-glycero-3-phosphocholine + an aldehyde.
Identifier: GO:0047408
Parent terms: is a ether hydrolase activity
Aspect: molecular function
Evidence codes: IEA electronic annotation

Genes annotated directly (3):
- tmem86a.L (transmembrane protein 86A L homeolog): enables, IEA
- tmem86b.L (transmembrane protein 86B L homeolog): enables, IEA
- tmem86b.S (transmembrane protein 86B S homeolog): enables, IEA
